Term: osteosarcoma cell
Species: Rattus norvegicus
Database: TISSUES (Jensen lab), knowledge channel; confidence from 1 to 5
Description: A cell of a sarcoma derived from bone or containing bone tissue.
Identifier: BTO:0000970
Parent terms: is a bone cancer cell; is a sarcoma cell
Aspect: BrendaTissueOBO

Genes annotated directly: confidence 4, UniProtKB-RC (7):
Cacna1d, Slc26a2, Cacna1c, Cacna1s, Ptprv, Pdpn, Mcf2l
